Organism: Homo sapiens
Source: Probes & Drugs

Targets (4):
- AURKB (aurora kinase B): biochemical pActivity 6.21
- CYP3A4 (cytochrome P450 family 3 subfamily A member 4): biochemical pActivity 6.03
- INCENP (inner centromere protein): biochemical pActivity 6.21
- TTK (TTK protein kinase): biochemical pActivity 8.96

Compound: PD082440
